positive regulation of cell maturation (GO:1903431)
Caenorhabditis elegans, WormEnrichr library GO Biological Process AutoRIF

Set type: genes linked to the term through PubMed papers that mention both

Genes (12):
dre-1, unc-33, egg-5, ppk-3, dyn-1, vps-34, egg-4, cdk-1, mbk-2, rab-5, blmp-1, lst-4
